Organism: Homo sapiens
Source: Enrichr
Each entry lists genes read from a pathway figure of a published paper.

POU1F1, CDK6, CDK4, GHRH, HMGA2, CDK2, GNAS, CDK1 (PMC2769196 F4)
MYCN, E2F1, MYC, E2F2, E2F3 (PMC2769253 F3)
SRC, CCND1, BAD, STAT3, PTEN, GRB2, MTOR (PMC2770888 F2)
PPP3CA, GRIN2B, GRM5, GRIA1, PPP1R3C, CAMK2B, PRKAG2, MAPK1 (PMC2771724 F4)
GSK3B, RAP1B, APC, BDNF, RAC1, CDC42 (PMC2773638 F4)
PPM1A, RANBP3, SMAD2, SMAD4, USP9X, FOXH1, NODAL (PMC2773646 F1)
JUN, FOS, REL, FYN, ITK, IL2 (PMC2773711 F1)
SMAD3, SMAD2, SMAD4, IRS1, AKT2, IGF1, MTOR (PMC6909929 F1)
CXCR4, STAT3, BDNF, HIF1A, MTOR (PMC2774076 F7)
CD40, CRTC2, STAT3, CD28, IL12RB2, IL2 (PMC6329627 F3)
MYD88, MAL, TRAF6, TIRAP, CD14 (PMC2775047 F1)
PC, IFT88, PCX, ID2, CDK2, CDK1 (PMC2775119 F3)
RGS3, REST, STAT2, TGFA, EGFR, JAK1, ADRA1A (PMC2775805 F6)
XIAP, BAX, ATM, TRAF2, BID (PMC2776288 F2)
EGR1, IRS2, PTEN, IGF1, HIPK2, IGF1R (PMC2776679 F7)
CXCL8, APAF1, BAD, BAX, TNF, BID, VEGFA (PMC2776748 F1)
FGF9, SRY, RSPO1, SOX9, FOXL2, WNT4 (PMC2776915 F1)
NQO1, MAF, CAT, KEAP1, PRDX1 (PMC6480527 F10)
ENDOG, APAF1, XIAP, TRADD, ID2, BAX, FADD, BID (PMC2778230 F3)
PTEN, BRCA1, BRCA2, BRAF, KRAS, EGFR (PMC2778287 F6)
RHOA, BMPR2, DAXX, SMAD4, IFNG, E2F4, TNF, SKP1 (PMC4971466 F4)
EEF2K, RHEB, TSC2, TSC1, EEF2 (PMC2779044 F4)
FAS, DIO2, FGF21, UCP1, ATF4 (PMC3679382 F8)
PCNA, UBE2T, FANCD2, ID2, USP1, RAD18, REV1, ATR (PMC2781439 F7)
TEC, BAD, PTEN, MTOR, MDM2 (PMC2782452 F1)
SOCS3, STAT3, CCL2, CXCL1, IL6R (PMC2782488 F3)
CXCR2, NRF1, CXCL1, TLR4, S100A8 (PMC7688918 F3)
EGF, PTEN, GRB2, MTOR, EGFR, SOS1 (PMC2782733 F2)
ATG101, PLP2, TSC2, TSC1, PDK1, SIRT1, MTOR, ATG13 (PMC7140419 F4)
E2F1, MRE11, BAX, ATM, BRCA1, RAD50, MDM2 (PMC2783472 F1)
APC, PLK1, BUB3, BUB1, SMC3 (PMC2783576 F2)
SNIP1, SCAP, DICER1, DROSHA, DGCR8, TNRC6A, RAN, TARBP2 (PMC2783774 F4)
TH, TRA, STAT3, FAS, CP, SHE (PMC2784807 F1)
APP, PAK1, PIGL, IGF1, LPP, NGF, IGF1R, ATR (PMC2784807 F3)
ATRN, A, MC1R, MB, MGRN1, ASIP, MITF (PMC2784899 F7)
XIAP, DROSHA, PDCD4, NANOG, CD44 (PMC2785342 F8)
ATF2, GCKR, TRADD, TRAF1, TRAF3, TRAF2 (PMC2785932 F3)
APC, PTEN, TSC2, TSC1, MTOR (PMC2786808 F8)
SRC, WNT3A, DVL2, LRP6, LRP5 (PMC2787458 F9)
PCNA, POLB, FEN1, MPG, PARP1, XRCC1, UNG (PMC2787666 F1)

Collection: PFOCR Pathways 2023
